# heart development (GO:0007507)

Organism: Homo sapiens
Source: miEAA, GO Annotations indirect mature

microRNAs (1525):
hsa-miR-520b-3p, hsa-let-7g-3p, hsa-miR-543, hsa-miR-1303, hsa-miR-4478, hsa-miR-494-3p, hsa-miR-6811-5p, hsa-miR-4739, hsa-miR-7162-5p, hsa-miR-6740-5p, hsa-miR-190a-5p, hsa-miR-4667-5p, hsa-miR-3665, hsa-miR-548ab, hsa-miR-6773-3p, hsa-miR-6081, hsa-miR-7158-3p, hsa-miR-506-5p, hsa-miR-6815-5p, hsa-miR-4717-3p, hsa-miR-2277-5p, hsa-miR-8052, hsa-miR-148a-3p, hsa-miR-3118, hsa-miR-4503,
hsa-miR-1229-3p, hsa-miR-4632-5p, hsa-miR-541-3p, hsa-miR-5698, hsa-miR-548x-5p, hsa-miR-302d-3p, hsa-miR-5001-5p, hsa-miR-3529-3p, hsa-miR-633, hsa-miR-6830-5p, hsa-miR-28-5p, hsa-miR-23b-3p, hsa-miR-6835-5p, hsa-miR-5587-5p, hsa-miR-193b-5p, hsa-miR-4439, hsa-miR-551b-5p, hsa-miR-6746-5p, hsa-miR-7156-3p, hsa-miR-559, hsa-miR-597-5p, hsa-miR-3690, hsa-miR-4689, hsa-miR-7150, hsa-miR-4658,
hsa-miR-4687-5p, hsa-miR-6875-3p, hsa-miR-2276-5p, hsa-miR-548aq-3p, hsa-miR-6828-3p, hsa-miR-153-5p, hsa-miR-548t-3p, hsa-miR-210-5p, hsa-miR-142-3p, hsa-miR-500b-5p, hsa-miR-6738-5p, hsa-miR-3197, hsa-miR-146a-5p, hsa-miR-892c-3p, hsa-miR-576-3p, hsa-miR-6796-3p, hsa-miR-6848-5p, hsa-miR-3692-3p, hsa-miR-619-3p, hsa-miR-595, hsa-miR-5681a, hsa-miR-1909-5p, hsa-miR-6742-3p, hsa-miR-6739-5p, hsa-miR-2277-3p,
hsa-miR-519b-3p, hsa-miR-4690-3p, hsa-miR-127-5p, hsa-miR-4531, hsa-miR-7155-5p, hsa-miR-4664-5p, hsa-miR-891b, hsa-miR-6131, hsa-miR-519d-3p, hsa-miR-498-5p, hsa-miR-6849-3p, hsa-miR-3679-5p, hsa-miR-378h, hsa-miR-34a-5p, hsa-miR-885-3p, hsa-miR-454-3p, hsa-miR-92b-3p, hsa-miR-3609, hsa-miR-4282, hsa-miR-1911-3p, hsa-miR-4519, hsa-miR-640, hsa-miR-5188, hsa-miR-1178-3p, hsa-miR-6082,
hsa-miR-920, hsa-miR-6778-5p, hsa-miR-5571-5p, hsa-miR-3617-5p, hsa-miR-7852-3p, hsa-miR-5588-3p, hsa-miR-6809-5p, hsa-miR-4700-5p, hsa-miR-4428, hsa-miR-4281, hsa-miR-578, hsa-miR-5089-5p, hsa-miR-4324, hsa-miR-3122, hsa-miR-6805-5p, hsa-miR-7151-5p, hsa-miR-1908-5p, hsa-miR-27b-3p, hsa-miR-4489, hsa-miR-125a-5p, hsa-miR-8089, hsa-miR-200c-3p, hsa-miR-3136-5p, hsa-miR-26b-5p, hsa-miR-376a-5p,
hsa-miR-617, hsa-miR-432-3p, hsa-miR-548bb-5p, hsa-miR-328-5p, hsa-miR-26a-1-3p, hsa-miR-6864-5p, hsa-miR-3689b-3p, hsa-miR-548a-3p, hsa-miR-4441, hsa-miR-506-3p, hsa-miR-548a-5p, hsa-miR-592, hsa-miR-98-3p, hsa-miR-941, hsa-miR-671-5p, hsa-miR-4533, hsa-miR-508-5p, hsa-miR-6808-3p, hsa-miR-320a-3p, hsa-miR-302c-3p, hsa-miR-495-3p, hsa-miR-423-5p, hsa-miR-548ae-5p, hsa-miR-5186, hsa-miR-6724-5p,
hsa-miR-4436b-3p, hsa-miR-4761-3p, hsa-miR-4723-5p, hsa-miR-4425, hsa-miR-6728-5p, hsa-miR-548g-5p, hsa-miR-550b-3p, hsa-miR-4443, hsa-miR-4287, hsa-miR-6719-3p, hsa-miR-4726-5p, hsa-miR-146b-3p, hsa-miR-340-3p, hsa-miR-25-3p, hsa-miR-6511a-3p, hsa-miR-6805-3p, hsa-miR-548q, hsa-miR-1179, hsa-let-7c-5p, hsa-miR-4325, hsa-miR-450a-1-3p, hsa-miR-5088-3p, hsa-miR-4487, hsa-miR-5739, hsa-miR-3934-5p,
hsa-miR-939-3p, hsa-miR-583, hsa-miR-5190, hsa-miR-513c-3p, hsa-miR-4764-3p, hsa-miR-6500-5p, hsa-miR-195-5p, hsa-miR-8076, hsa-miR-106b-5p, hsa-miR-4482-5p, hsa-miR-106a-5p, hsa-let-7a-5p, hsa-miR-7110-3p, hsa-miR-130b-5p, hsa-miR-6797-5p, hsa-miR-627-3p, hsa-miR-8060, hsa-miR-4316, hsa-miR-3130-5p, hsa-miR-6769a-5p, hsa-miR-548ay-5p, hsa-miR-6798-5p, hsa-miR-1287-5p, hsa-miR-6504-3p, hsa-miR-1208,
hsa-miR-558, hsa-miR-4635, hsa-miR-135b-5p, hsa-miR-4694-3p, hsa-miR-6814-5p, hsa-miR-3151-5p, hsa-miR-4510, hsa-miR-576-5p, hsa-miR-6752-5p, hsa-miR-598-3p, hsa-miR-6780b-5p, hsa-miR-6513-5p, hsa-miR-208a-3p, hsa-miR-1256, hsa-miR-1185-1-3p, hsa-miR-3663-3p, hsa-miR-1972, hsa-miR-338-5p, hsa-miR-198, hsa-miR-499b-5p, hsa-miR-6801-5p, hsa-miR-4736, hsa-miR-122b-3p, hsa-miR-378a-3p, hsa-miR-34a-3p,
hsa-miR-203a-5p, hsa-miR-1468-3p, hsa-miR-6873-3p, hsa-miR-8058, hsa-miR-3672, hsa-miR-493-3p, hsa-miR-744-5p, hsa-miR-4272, hsa-miR-6732-5p, hsa-miR-4265, hsa-miR-106a-3p, hsa-miR-4722-5p, hsa-miR-6761-5p, hsa-miR-32-5p, hsa-miR-877-3p, hsa-miR-8065, hsa-miR-429, hsa-miR-199a-3p, hsa-miR-936, hsa-miR-147a, hsa-miR-6858-5p, hsa-miR-6770-3p, hsa-miR-4746-5p, hsa-miR-3615, hsa-miR-6722-5p,
hsa-miR-3529-5p, hsa-miR-6833-3p, hsa-miR-6512-3p, hsa-miR-5684, hsa-miR-374c-3p, hsa-miR-4706, hsa-miR-6867-5p, hsa-miR-4638-3p, hsa-miR-203b-3p, hsa-miR-3662, hsa-miR-494-5p, hsa-miR-4641, hsa-miR-15a-5p, hsa-miR-200b-3p, hsa-miR-6791-5p, hsa-miR-105-5p, hsa-miR-181d-5p, hsa-miR-7111-5p, hsa-miR-607, hsa-miR-4756-5p, hsa-miR-7-2-3p, hsa-miR-92a-1-5p, hsa-miR-3192-5p, hsa-miR-6729-3p, hsa-miR-5703,
hsa-miR-570-3p, hsa-miR-129-2-3p, hsa-miR-504-5p, hsa-miR-648, hsa-miR-485-5p, hsa-miR-6129, hsa-miR-4278, hsa-miR-4640-3p, hsa-miR-302b-3p, hsa-miR-3125, hsa-miR-6881-5p, hsa-miR-7160-5p, hsa-miR-1910-3p, hsa-miR-4254, hsa-miR-3650, hsa-miR-4464, hsa-miR-4768-3p, hsa-miR-6892-3p, hsa-miR-3918, hsa-miR-199a-5p, hsa-miR-412-3p, hsa-miR-1203, hsa-miR-888-3p, hsa-miR-3663-5p, hsa-miR-378b,
hsa-miR-30c-5p, hsa-miR-4701-3p, hsa-miR-374a-5p, hsa-miR-651-3p, hsa-miR-4260, hsa-miR-654-5p, hsa-miR-4433a-3p, hsa-miR-7844-5p, hsa-miR-605-3p, hsa-miR-6804-5p, hsa-miR-150-5p, hsa-miR-1207-5p, hsa-miR-6126, hsa-miR-2116-3p, hsa-miR-3913-5p, hsa-miR-129-1-3p, hsa-miR-769-3p, hsa-miR-5196-5p, hsa-miR-1283, hsa-miR-4450, hsa-miR-6790-3p, hsa-miR-3145-3p, hsa-miR-3177-5p, hsa-miR-370-5p, hsa-miR-6885-5p,
hsa-miR-375-3p, hsa-miR-6760-3p, hsa-miR-181a-5p, hsa-miR-6875-5p, hsa-miR-8077, hsa-miR-1197, hsa-miR-548j-3p, hsa-miR-6715b-3p, hsa-miR-4747-5p, hsa-miR-3924, hsa-miR-4753-3p, hsa-miR-372-5p, hsa-let-7b-3p, hsa-miR-6780a-5p, hsa-miR-4649-5p, hsa-miR-6836-3p, hsa-miR-548ar-3p, hsa-miR-6761-3p, hsa-miR-3928-3p, hsa-miR-6838-5p, hsa-miR-1825, hsa-miR-758-3p, hsa-miR-3667-3p, hsa-miR-1236-3p, hsa-miR-6836-5p,
hsa-miR-376a-3p, hsa-miR-6818-5p, hsa-miR-324-5p, hsa-miR-3652, hsa-miR-6895-5p, hsa-miR-378d, hsa-miR-4515, hsa-miR-548v, hsa-miR-6721-5p, hsa-miR-486-3p, hsa-miR-548aw, hsa-miR-3129-5p, hsa-miR-6769b-3p, hsa-miR-5197-3p, hsa-miR-3620-3p, hsa-miR-6715b-5p, hsa-miR-3660, hsa-let-7f-2-3p, hsa-miR-186-5p, hsa-miR-140-5p, hsa-miR-1224-3p, hsa-miR-450b-5p, hsa-miR-4267, hsa-miR-548ah-5p, hsa-miR-588,
hsa-miR-6831-5p, hsa-miR-4486, hsa-miR-324-3p, hsa-miR-876-3p, hsa-miR-1301-3p, hsa-miR-4758-3p, hsa-miR-5581-3p, hsa-miR-6795-3p, hsa-miR-708-5p, hsa-miR-3664-3p, hsa-miR-149-3p, hsa-miR-4682, hsa-miR-216b-3p, hsa-miR-548f-3p, hsa-miR-645, hsa-miR-6729-5p, hsa-miR-5195-5p, hsa-miR-19a-3p, hsa-miR-4455, hsa-miR-3929, hsa-miR-570-5p, hsa-miR-199b-3p, hsa-miR-1281, hsa-miR-5571-3p, hsa-miR-7106-3p,
hsa-miR-548w, hsa-miR-548ai, hsa-miR-6499-5p, hsa-miR-589-5p, hsa-let-7a-2-3p, hsa-miR-3692-5p, hsa-miR-4685-3p, hsa-miR-3144-3p, hsa-miR-224-5p, hsa-miR-302b-5p, hsa-miR-409-3p, hsa-miR-4516, hsa-miR-6744-3p, hsa-miR-4453, hsa-miR-513a-5p, hsa-miR-6737-5p, hsa-miR-7159-3p, hsa-miR-1288-3p, hsa-miR-424-5p, hsa-miR-2467-3p, hsa-miR-361-5p, hsa-miR-4263, hsa-miR-5695, hsa-miR-369-3p, hsa-miR-1914-3p,
hsa-miR-6865-5p, hsa-miR-548d-3p, hsa-miR-2114-5p, hsa-miR-4686, hsa-miR-6889-5p, hsa-miR-4477a, hsa-miR-6778-3p, hsa-miR-6867-3p, hsa-miR-6727-3p, hsa-miR-6502-3p, hsa-miR-2467-5p, hsa-miR-935, hsa-miR-548i, hsa-miR-4693-3p, hsa-miR-223-5p, hsa-miR-184, hsa-miR-301a-3p, hsa-miR-19b-1-5p, hsa-miR-4498, hsa-miR-4302, hsa-miR-5194, hsa-miR-145-3p, hsa-miR-6781-3p, hsa-miR-4433b-3p, hsa-miR-6079,
hsa-miR-1321, hsa-miR-4505, hsa-miR-6857-5p, hsa-let-7f-5p, hsa-miR-8074, hsa-miR-505-5p, hsa-miR-215-5p, hsa-miR-29c-3p, hsa-miR-1200, hsa-miR-6512-5p, hsa-miR-4283, hsa-miR-4789-3p, hsa-miR-6785-5p, hsa-miR-572, hsa-miR-4769-5p, hsa-miR-6791-3p, hsa-miR-4501, hsa-miR-7162-3p, hsa-miR-1180-3p, hsa-miR-4659a-3p, hsa-miR-99b-3p, hsa-miR-548s, hsa-miR-450a-2-3p, hsa-miR-2682-3p, hsa-miR-4266,
hsa-miR-422a, hsa-miR-3187-5p, hsa-miR-3689d, hsa-miR-4999-3p, hsa-miR-581, hsa-miR-6841-5p, hsa-miR-520f-3p, hsa-miR-18a-3p, hsa-miR-6874-5p, hsa-miR-450b-3p, hsa-miR-3622b-5p, hsa-miR-504-3p, hsa-miR-4724-5p, hsa-miR-7157-5p, hsa-miR-6754-5p, hsa-miR-7152-5p, hsa-miR-1285-3p, hsa-miR-6802-5p, hsa-miR-6826-3p, hsa-miR-6879-5p, hsa-miR-5584-5p, hsa-miR-606, hsa-miR-6756-5p, hsa-miR-501-5p, hsa-miR-365b-3p,
hsa-miR-139-3p, hsa-miR-3666, hsa-miR-3130-3p, hsa-miR-130a-3p, hsa-miR-4749-3p, hsa-miR-6132, hsa-miR-298, hsa-miR-2278, hsa-miR-4313, hsa-miR-3148, hsa-miR-4688, hsa-miR-455-3p, hsa-miR-4673, hsa-miR-20b-5p, hsa-miR-3616-3p, hsa-miR-330-5p, hsa-miR-346, hsa-miR-9500, hsa-miR-211-5p, hsa-miR-197-5p, hsa-miR-3158-5p, hsa-miR-4668-5p, hsa-let-7i-5p, hsa-miR-3668, hsa-miR-548az-5p,
hsa-miR-6503-5p, hsa-miR-377-3p, hsa-let-7d-5p, hsa-miR-183-5p, hsa-miR-548t-5p, hsa-miR-4708-5p, hsa-miR-486-5p, hsa-miR-3941, hsa-miR-155-5p, hsa-miR-149-5p, hsa-miR-6089, hsa-miR-190b-5p, hsa-miR-4538, hsa-miR-491-5p, hsa-miR-93-5p, hsa-miR-134-5p, hsa-miR-103a-3p, hsa-miR-6792-3p, hsa-miR-4776-3p, hsa-miR-873-3p, hsa-miR-6722-3p, hsa-miR-6747-5p, hsa-miR-574-5p, hsa-miR-516a-3p, hsa-miR-329-3p,
hsa-miR-122b-5p, hsa-miR-4418, hsa-miR-3150b-3p, hsa-miR-2681-5p, hsa-miR-561-3p, hsa-miR-4787-5p, hsa-miR-5011-5p, hsa-miR-5590-5p, hsa-miR-6086, hsa-miR-1237-5p, hsa-miR-548az-3p, hsa-miR-675-5p, hsa-miR-520e-3p, hsa-miR-6515-5p, hsa-miR-655-3p, hsa-miR-1250-3p, hsa-miR-200b-5p, hsa-miR-136-5p, hsa-miR-122-5p, hsa-miR-5572, hsa-miR-6879-3p, hsa-miR-497-5p, hsa-miR-3187-3p, hsa-miR-6759-5p, hsa-miR-185-3p,
hsa-miR-3940-3p, hsa-miR-1247-3p, hsa-miR-6803-5p, hsa-miR-7847-3p, hsa-miR-6730-3p, hsa-miR-1292-3p, hsa-miR-1267, hsa-miR-4799-3p, hsa-miR-4711-3p, hsa-miR-192-3p, hsa-miR-328-3p, hsa-miR-584-3p, hsa-miR-4659b-3p, hsa-miR-612, hsa-miR-4470, hsa-miR-4711-5p, hsa-miR-6813-5p, hsa-miR-106b-3p, hsa-miR-181c-5p, hsa-miR-6510-5p, hsa-miR-641, hsa-miR-152-3p, hsa-miR-25-5p, hsa-miR-4466, hsa-miR-143-5p,
hsa-miR-335-3p, hsa-miR-6516-5p, hsa-miR-520h, hsa-miR-145-5p, hsa-miR-1264, hsa-miR-3914, hsa-miR-548x-3p, hsa-miR-7112-3p, hsa-miR-548y, hsa-miR-6765-5p, hsa-miR-4773, hsa-miR-4430, hsa-miR-520d-5p, hsa-miR-4482-3p, hsa-miR-500a-5p, hsa-miR-4718, hsa-miR-744-3p, hsa-miR-4436a, hsa-miR-6850-5p, hsa-miR-5008-5p, hsa-miR-20a-3p, hsa-miR-519e-5p, hsa-miR-6853-5p, hsa-miR-940, hsa-miR-193a-3p,
hsa-miR-4481, hsa-miR-363-5p, hsa-miR-99a-5p, hsa-miR-4680-5p, hsa-miR-4691-5p, hsa-miR-4646-5p, hsa-miR-125b-5p, hsa-miR-548u, hsa-miR-205-5p, hsa-miR-616-5p, hsa-miR-6827-5p, hsa-miR-4672, hsa-miR-7855-5p, hsa-miR-1260b, hsa-miR-6511b-5p, hsa-miR-3140-3p, hsa-miR-3685, hsa-miR-4755-5p, hsa-miR-6516-3p, hsa-miR-548n, hsa-miR-1277-5p, hsa-miR-4289, hsa-miR-548c-5p, hsa-miR-1471, hsa-miR-4732-5p,
hsa-miR-4725-3p, hsa-miR-5009-5p, hsa-miR-6808-5p, hsa-miR-4253, hsa-miR-3616-5p, hsa-miR-500a-3p, hsa-miR-6832-5p, hsa-miR-649, hsa-miR-296-3p, hsa-miR-7107-3p, hsa-miR-4268, hsa-miR-3150a-3p, hsa-miR-6852-5p, hsa-miR-3170, hsa-miR-4770, hsa-miR-4307, hsa-miR-29a-3p, hsa-miR-7853-5p, hsa-miR-4524b-5p, hsa-miR-499a-3p, hsa-miR-548ay-3p, hsa-miR-128-1-5p, hsa-miR-4720-5p, hsa-miR-507, hsa-miR-7704,
hsa-miR-4690-5p, hsa-miR-567, hsa-miR-6856-5p, hsa-miR-193b-3p, hsa-miR-381-3p, hsa-miR-6810-3p, hsa-miR-3664-5p, hsa-miR-4433b-5p, hsa-miR-33b-3p, hsa-miR-1909-3p, hsa-miR-548o-3p, hsa-miR-1343-3p, hsa-miR-3175, hsa-miR-615-5p, hsa-miR-4698, hsa-miR-5588-5p, hsa-miR-6508-3p, hsa-miR-548b-5p, hsa-miR-6880-5p, hsa-miR-4475, hsa-miR-548e-3p, hsa-miR-296-5p, hsa-miR-187-5p, hsa-miR-548av-3p, hsa-miR-6796-5p,
hsa-miR-5000-5p, hsa-miR-5692a, hsa-miR-5694, hsa-miR-3149, hsa-miR-377-5p, hsa-miR-8055, hsa-miR-103a-2-5p, hsa-miR-548h-5p, hsa-miR-3613-3p, hsa-miR-384, hsa-miR-4537, hsa-miR-8057, hsa-miR-5590-3p, hsa-miR-331-3p, hsa-miR-7849-3p, hsa-miR-3648, hsa-miR-942-5p, hsa-miR-3065-5p, hsa-miR-204-5p, hsa-miR-4452, hsa-miR-615-3p, hsa-miR-4728-5p, hsa-miR-516b-3p, hsa-miR-548h-3p, hsa-miR-548ap-5p,
hsa-miR-4714-5p, hsa-miR-542-3p, hsa-miR-6804-3p, hsa-miR-646, hsa-miR-4737, hsa-miR-718, hsa-miR-101-5p, hsa-miR-340-5p, hsa-miR-508-3p, hsa-miR-4252, hsa-miR-4763-3p, hsa-miR-215-3p, hsa-miR-4742-3p, hsa-miR-6756-3p, hsa-miR-4719, hsa-miR-4310, hsa-miR-548ba, hsa-miR-3180-3p, hsa-miR-222-3p, hsa-miR-3927-3p, hsa-miR-3124-3p, hsa-miR-619-5p, hsa-miR-4650-3p, hsa-miR-6878-3p, hsa-miR-30b-5p,
hsa-miR-1262, hsa-miR-7109-3p, hsa-miR-6865-3p, hsa-miR-217-5p, hsa-miR-1233-5p, hsa-miR-4795-5p, hsa-miR-323b-3p, hsa-miR-362-5p, hsa-miR-98-5p, hsa-miR-582-5p, hsa-miR-664a-3p, hsa-miR-30e-5p, hsa-miR-4740-5p, hsa-miR-524-5p, hsa-miR-338-3p, hsa-miR-6817-3p, hsa-miR-548ak, hsa-miR-224-3p, hsa-miR-5591-5p, hsa-miR-4655-5p, hsa-miR-342-5p, hsa-miR-548ag, hsa-miR-4654, hsa-miR-519c-3p, hsa-miR-151a-3p,
hsa-miR-4524a-3p, hsa-miR-15b-3p, hsa-miR-6514-3p, hsa-miR-6883-5p, hsa-miR-7154-3p, hsa-miR-19b-3p, hsa-miR-219a-5p, hsa-miR-4422, hsa-miR-4684-5p, hsa-miR-3163, hsa-miR-7161-5p, hsa-miR-181b-5p, hsa-miR-650, hsa-miR-1304-5p, hsa-miR-4255, hsa-miR-603, hsa-miR-573, hsa-miR-1252-5p, hsa-miR-181a-2-3p, hsa-miR-466, hsa-miR-4528, hsa-miR-4697-5p, hsa-miR-6846-5p, hsa-miR-548au-3p, hsa-miR-548f-5p,
hsa-miR-4262, hsa-miR-382-5p, hsa-miR-4270, hsa-miR-3689c, hsa-miR-548aj-3p, hsa-miR-126-3p, hsa-miR-4651, hsa-miR-4447, hsa-miR-7151-3p, hsa-miR-4743-3p, hsa-miR-4488, hsa-miR-92a-3p, hsa-miR-378f, hsa-miR-362-3p, hsa-miR-6811-3p, hsa-miR-4749-5p, hsa-miR-6728-3p, hsa-miR-1238-3p, hsa-miR-3164, hsa-miR-4659a-5p, hsa-miR-23a-5p, hsa-miR-3689a-3p, hsa-miR-6720-5p, hsa-miR-3915, hsa-miR-7113-3p,
hsa-miR-30e-3p, hsa-miR-449b-3p, hsa-miR-151a-5p, hsa-miR-373-3p, hsa-miR-5006-5p, hsa-miR-423-3p, hsa-miR-7856-5p, hsa-miR-6775-5p, hsa-miR-8063, hsa-miR-125a-3p, hsa-miR-548e-5p, hsa-miR-3132, hsa-miR-21-5p, hsa-miR-4751, hsa-miR-4458, hsa-miR-505-3p, hsa-miR-4468, hsa-miR-6758-5p, hsa-miR-1287-3p, hsa-miR-764, hsa-miR-197-3p, hsa-miR-6803-3p, hsa-miR-3605-5p, hsa-miR-6509-5p, hsa-miR-4649-3p,
hsa-miR-6786-3p, hsa-miR-3127-3p, hsa-miR-642b-3p, hsa-miR-221-3p, hsa-miR-4667-3p, hsa-miR-638, hsa-miR-7515, hsa-miR-202-3p, hsa-miR-138-5p, hsa-miR-938, hsa-miR-182-5p, hsa-miR-6733-5p, hsa-miR-214-5p, hsa-miR-3657, hsa-miR-6882-3p, hsa-miR-3975, hsa-miR-7703, hsa-miR-4659b-5p, hsa-miR-6882-5p, hsa-miR-29b-1-5p, hsa-miR-6753-5p, hsa-miR-3152-5p, hsa-miR-299-5p, hsa-miR-939-5p, hsa-miR-216a-3p,
hsa-miR-5589-5p, hsa-miR-7159-5p, hsa-miR-3188, hsa-miR-489-3p, hsa-miR-6870-3p, hsa-miR-4296, hsa-miR-520c-3p, hsa-miR-6842-3p, hsa-miR-6133, hsa-miR-485-3p, hsa-miR-4700-3p, hsa-miR-455-5p, hsa-miR-3938, hsa-miR-1224-5p, hsa-miR-101-3p, hsa-miR-219b-5p, hsa-miR-95-3p, hsa-miR-548as-5p, hsa-miR-4471, hsa-miR-302d-5p, hsa-miR-449b-5p, hsa-miR-6860, hsa-miR-6080, hsa-miR-4731-5p, hsa-miR-520d-3p,
hsa-miR-376c-3p, hsa-miR-6749-5p, hsa-miR-3139, hsa-miR-6819-5p, hsa-miR-4526, hsa-miR-767-5p, hsa-miR-1185-2-3p, hsa-miR-5690, hsa-miR-196a-3p, hsa-miR-3121-3p, hsa-miR-4643, hsa-let-7b-5p, hsa-miR-6743-5p, hsa-miR-449a, hsa-miR-6825-5p, hsa-miR-4467, hsa-miR-663a, hsa-miR-1307-3p, hsa-miR-6790-5p, hsa-miR-29b-3p, hsa-miR-1277-3p, hsa-miR-193a-5p, hsa-miR-3179, hsa-miR-8059, hsa-miR-6888-5p,
hsa-miR-6890-3p, hsa-miR-6730-5p, hsa-miR-33a-5p, hsa-miR-7153-3p, hsa-miR-4652-3p, hsa-miR-323a-3p, hsa-miR-4652-5p, hsa-miR-18a-5p, hsa-miR-889-5p, hsa-miR-6816-5p, hsa-miR-642a-3p, hsa-miR-3184-5p, hsa-miR-451a, hsa-miR-7110-5p, hsa-miR-4640-5p, hsa-miR-1234-3p, hsa-miR-4291, hsa-miR-153-3p, hsa-miR-548aj-5p, hsa-miR-425-5p, hsa-miR-371b-5p, hsa-miR-4796-3p, hsa-miR-4761-5p, hsa-miR-7845-5p, hsa-miR-4793-5p,
hsa-miR-4663, hsa-miR-509-3p, hsa-miR-4329, hsa-miR-378i, hsa-miR-552-3p, hsa-miR-6820-3p, hsa-miR-6726-5p, hsa-miR-637, hsa-miR-191-5p, hsa-miR-4290, hsa-miR-32-3p, hsa-miR-518c-3p, hsa-miR-6800-3p, hsa-miR-585-5p, hsa-miR-148a-5p, hsa-miR-4779, hsa-miR-6820-5p, hsa-miR-5693, hsa-miR-370-3p, hsa-miR-1279, hsa-miR-6851-5p, hsa-miR-4721, hsa-miR-214-3p, hsa-miR-4451, hsa-miR-3611,
hsa-miR-6780b-3p, hsa-miR-892c-5p, hsa-miR-3680-3p, hsa-miR-5580-5p, hsa-miR-148b-3p, hsa-miR-6734-3p, hsa-miR-1286, hsa-miR-4644, hsa-miR-5094, hsa-miR-493-5p, hsa-miR-6773-5p, hsa-miR-6859-5p, hsa-miR-135b-3p, hsa-miR-555, hsa-miR-6779-3p, hsa-miR-532-3p, hsa-miR-6776-5p, hsa-miR-5582-3p, hsa-miR-329-5p, hsa-miR-574-3p, hsa-miR-4790-3p, hsa-miR-4775, hsa-miR-6888-3p, hsa-miR-631, hsa-miR-548bb-3p,
hsa-miR-4680-3p, hsa-miR-557, hsa-miR-130b-3p, hsa-miR-5189-5p, hsa-miR-760, hsa-miR-302c-5p, hsa-miR-26a-2-3p, hsa-miR-6784-3p, hsa-miR-664b-3p, hsa-miR-513a-3p, hsa-miR-3681-3p, hsa-miR-4504, hsa-miR-3196, hsa-miR-4527, hsa-miR-6873-5p, hsa-miR-499a-5p, hsa-miR-4729, hsa-miR-3658, hsa-miR-374b-3p, hsa-miR-5582-5p, hsa-miR-6088, hsa-miR-4524a-5p, hsa-miR-96-3p, hsa-miR-3688-3p, hsa-miR-6770-5p,
hsa-miR-4678, hsa-miR-7153-5p, hsa-miR-3612, hsa-miR-1343-5p, hsa-miR-6085, hsa-miR-6842-5p, hsa-miR-548c-3p, hsa-miR-6501-3p, hsa-miR-30b-3p, hsa-miR-3618, hsa-miR-4755-3p, hsa-miR-4722-3p, hsa-miR-6777-5p, hsa-miR-4716-3p, hsa-miR-600, hsa-miR-3133, hsa-miR-381-5p, hsa-miR-142-5p, hsa-miR-548ad-5p, hsa-miR-625-5p, hsa-miR-3183, hsa-miR-887-5p, hsa-miR-10b-3p, hsa-miR-9-3p, hsa-miR-3169,
hsa-miR-4676-3p, hsa-miR-616-3p, hsa-miR-6735-5p, hsa-miR-5580-3p, hsa-miR-1288-5p, hsa-miR-548am-5p, hsa-miR-297, hsa-miR-6736-5p, hsa-miR-6073, hsa-miR-4790-5p, hsa-miR-1247-5p, hsa-miR-3074-5p, hsa-miR-371b-3p, hsa-miR-4530, hsa-miR-1266-3p, hsa-miR-636, hsa-miR-4745-5p, hsa-miR-23b-5p, hsa-miR-130a-5p, hsa-miR-2276-3p, hsa-miR-365a-5p, hsa-miR-548d-5p, hsa-let-7a-3p, hsa-miR-4513, hsa-miR-5688,
hsa-miR-4748, hsa-miR-371a-5p, hsa-miR-7973, hsa-miR-4500, hsa-miR-302f, hsa-miR-503-5p, hsa-miR-3178, hsa-miR-365a-3p, hsa-miR-4774-3p, hsa-miR-877-5p, hsa-miR-608, hsa-miR-4802-3p, hsa-miR-1-3p, hsa-miR-365b-5p, hsa-miR-4681, hsa-miR-526b-3p, hsa-miR-2392, hsa-miR-577, hsa-miR-509-5p, hsa-miR-3606-3p, hsa-miR-4257, hsa-miR-657, hsa-miR-654-3p, hsa-miR-4446-5p, hsa-miR-4710,
hsa-miR-137-3p, hsa-miR-3156-5p, hsa-miR-6751-5p, hsa-miR-6846-3p, hsa-miR-6887-3p, hsa-miR-3943, hsa-miR-548al, hsa-miR-670-3p, hsa-miR-1294, hsa-miR-6765-3p, hsa-miR-342-3p, hsa-miR-34c-5p, hsa-miR-6801-3p, hsa-miR-4492, hsa-miR-639, hsa-miR-6795-5p, hsa-miR-192-5p, hsa-miR-33a-3p, hsa-miR-34b-3p, hsa-miR-4435, hsa-miR-335-5p, hsa-miR-6506-5p, hsa-miR-7114-5p, hsa-miR-4314, hsa-miR-5187-3p,
hsa-miR-3671, hsa-miR-4277, hsa-miR-1295a, hsa-miR-4301, hsa-miR-483-3p, hsa-miR-194-5p, hsa-miR-596, hsa-miR-590-5p, hsa-miR-589-3p, hsa-miR-515-5p, hsa-miR-302a-3p, hsa-miR-548ac, hsa-miR-26a-5p, hsa-miR-212-3p, hsa-miR-522-3p, hsa-miR-5003-5p, hsa-miR-548au-5p, hsa-miR-1207-3p, hsa-miR-765, hsa-miR-6826-5p, hsa-miR-6760-5p, hsa-miR-4782-3p, hsa-miR-3126-5p, hsa-miR-1323, hsa-miR-6792-5p,
hsa-miR-6802-3p, hsa-miR-20a-5p, hsa-miR-206, hsa-miR-4671-3p, hsa-miR-4295, hsa-miR-4308, hsa-miR-4469, hsa-miR-6855-5p, hsa-miR-4292, hsa-miR-6779-5p, hsa-miR-548ar-5p, hsa-miR-510-3p, hsa-miR-3912-5p, hsa-miR-6745, hsa-miR-4322, hsa-miR-4648, hsa-miR-5196-3p, hsa-miR-10b-5p, hsa-miR-539-5p, hsa-miR-8083, hsa-miR-3201, hsa-miR-548am-3p, hsa-miR-10a-5p, hsa-miR-222-5p, hsa-miR-5191,
hsa-miR-363-3p, hsa-miR-6789-5p, hsa-miR-6499-3p, hsa-miR-204-3p, hsa-miR-4472, hsa-miR-34b-5p, hsa-miR-4445-3p, hsa-miR-7111-3p, hsa-miR-30d-3p, hsa-miR-4276, hsa-miR-208b-3p, hsa-miR-3147, hsa-miR-4480, hsa-miR-500b-3p, hsa-miR-511-3p, hsa-miR-4793-3p, hsa-miR-6077, hsa-miR-140-3p, hsa-miR-3185, hsa-miR-652-3p, hsa-miR-5682, hsa-miR-622, hsa-miR-548ap-3p, hsa-miR-7850-5p, hsa-miR-15b-5p,
hsa-miR-652-5p, hsa-miR-6828-5p, hsa-miR-6885-3p, hsa-miR-5006-3p, hsa-miR-6887-5p, hsa-miR-509-3-5p, hsa-miR-5047, hsa-miR-1298-5p, hsa-miR-155-3p, hsa-miR-514a-5p, hsa-miR-6074, hsa-miR-6511a-5p, hsa-miR-23a-3p, hsa-miR-379-5p, hsa-miR-6130, hsa-miR-6127, hsa-miR-4328, hsa-miR-7977, hsa-miR-548aq-5p, hsa-miR-3910, hsa-miR-6871-3p, hsa-miR-3713, hsa-miR-4284, hsa-miR-100-3p, hsa-miR-4692,
hsa-miR-6884-5p, hsa-miR-4462, hsa-miR-4780, hsa-miR-4427, hsa-miR-6834-5p, hsa-miR-6741-3p, hsa-miR-1248, hsa-miR-146b-5p, hsa-miR-367-3p, hsa-miR-1276, hsa-miR-4768-5p, hsa-miR-1304-3p, hsa-miR-520g-3p, hsa-miR-6735-3p, hsa-miR-7974, hsa-miR-590-3p, hsa-miR-4311, hsa-miR-133b, hsa-miR-7152-3p, hsa-miR-4463, hsa-miR-2682-5p, hsa-miR-3156-3p, hsa-miR-29a-5p, hsa-miR-4701-5p, hsa-miR-376b-3p,
hsa-miR-6862-3p, hsa-miR-17-3p, hsa-miR-31-5p, hsa-miR-1265, hsa-miR-4778-3p, hsa-miR-4704-3p, hsa-miR-515-3p, hsa-miR-519e-3p, hsa-miR-2355-5p, hsa-miR-372-3p, hsa-miR-378g, hsa-miR-200c-5p, hsa-miR-144-3p, hsa-miR-7851-3p, hsa-miR-4293, hsa-miR-6870-5p, hsa-miR-21-3p, hsa-miR-2110, hsa-miR-30d-5p, hsa-miR-4639-3p, hsa-miR-5685, hsa-miR-345-5p, hsa-miR-5787, hsa-let-7f-1-3p, hsa-miR-651-5p,
hsa-miR-873-5p, hsa-miR-6507-5p, hsa-miR-4653-3p, hsa-miR-618, hsa-miR-216a-5p, hsa-miR-95-5p, hsa-miR-301a-5p, hsa-miR-190a-3p, hsa-miR-5192, hsa-miR-2113, hsa-miR-22-3p, hsa-miR-6134, hsa-miR-6824-5p, hsa-miR-6807-5p, hsa-miR-630, hsa-miR-4669, hsa-miR-1827, hsa-miR-143-3p, hsa-miR-3180, hsa-miR-4514, hsa-miR-4634, hsa-miR-6813-3p, hsa-miR-3194-3p, hsa-miR-3135b, hsa-miR-4714-3p,
hsa-miR-3682-5p, hsa-miR-5090, hsa-miR-490-3p, hsa-miR-6840-3p, hsa-miR-5000-3p, hsa-miR-433-3p, hsa-miR-4789-5p, hsa-miR-5004-5p, hsa-miR-5689, hsa-miR-374b-5p, hsa-miR-3614-5p, hsa-miR-3134, hsa-let-7e-5p, hsa-miR-223-3p, hsa-miR-1292-5p, hsa-miR-8485, hsa-miR-548ae-3p, hsa-miR-4271, hsa-miR-6859-3p, hsa-miR-448, hsa-miR-4438, hsa-miR-4799-5p, hsa-miR-3140-5p, hsa-miR-6835-3p, hsa-miR-4493,
hsa-miR-6886-3p, hsa-miR-124-3p, hsa-miR-139-5p, hsa-let-7g-5p, hsa-miR-6758-3p, hsa-miR-548z, hsa-miR-7108-3p, hsa-miR-766-3p, hsa-miR-1273h-5p, hsa-miR-367-5p, hsa-miR-519d-5p, hsa-let-7c-3p, hsa-miR-6832-3p, hsa-miR-186-3p, hsa-miR-1296-3p, hsa-miR-301b-3p, hsa-miR-548o-5p, hsa-miR-132-3p, hsa-miR-129-5p, hsa-miR-483-5p, hsa-miR-326, hsa-miR-6734-5p, hsa-miR-6793-3p, hsa-miR-4646-3p, hsa-miR-378a-5p,
hsa-miR-610, hsa-miR-6783-5p, hsa-miR-7843-5p, hsa-miR-3661, hsa-miR-6124, hsa-miR-5696, hsa-miR-6893-5p, hsa-miR-4638-5p, hsa-miR-410-3p, hsa-miR-1185-5p, hsa-miR-4757-5p, hsa-miR-6747-3p, hsa-miR-5701, hsa-miR-6877-5p, hsa-miR-4279, hsa-miR-548at-3p, hsa-miR-6809-3p, hsa-miR-5691, hsa-miR-762, hsa-miR-200a-3p, hsa-miR-548at-5p, hsa-miR-548ah-3p, hsa-miR-221-5p, hsa-miR-655-5p, hsa-miR-3202,
hsa-miR-661, hsa-miR-6827-3p, hsa-miR-3937, hsa-miR-7106-5p, hsa-miR-4637, hsa-miR-4791, hsa-miR-4645-5p, hsa-miR-3659, hsa-miR-6847-5p, hsa-miR-373-5p, hsa-miR-6749-3p, hsa-miR-323a-5p, hsa-miR-602, hsa-miR-3978, hsa-miR-8085, hsa-miR-3714, hsa-miR-6821-3p, hsa-miR-488-3p, hsa-miR-5010-3p, hsa-miR-4999-5p, hsa-miR-3160-3p, hsa-miR-6884-3p, hsa-miR-383-3p, hsa-miR-4723-3p, hsa-miR-4767,
hsa-miR-1253, hsa-miR-1913, hsa-miR-30a-3p, hsa-miR-6837-3p, hsa-miR-4784, hsa-miR-601, hsa-miR-6857-3p, hsa-miR-4483, hsa-miR-2115-5p, hsa-miR-6771-5p, hsa-miR-6799-5p, hsa-miR-302e, hsa-miR-6854-5p, hsa-miR-623, hsa-miR-6766-5p, hsa-miR-6768-5p, hsa-miR-3200-5p, hsa-miR-548b-3p, hsa-miR-1537-5p, hsa-miR-1470, hsa-miR-6511b-3p, hsa-miR-4251, hsa-miR-6855-3p, hsa-miR-492, hsa-miR-16-5p,
hsa-miR-6862-5p, hsa-miR-141-3p, hsa-miR-92a-2-5p, hsa-miR-449c-5p, hsa-miR-767-3p, hsa-miR-548aa, hsa-miR-4650-5p, hsa-miR-9-5p, hsa-miR-1249-5p, hsa-miR-6754-3p, hsa-miR-200a-5p, hsa-miR-4772-3p, hsa-miR-196b-5p, hsa-miR-3679-3p, hsa-miR-665, hsa-miR-512-5p, hsa-miR-107, hsa-miR-378e, hsa-miR-7-1-3p, hsa-miR-6763-5p, hsa-miR-17-5p, hsa-miR-6731-5p, hsa-miR-6829-3p, hsa-miR-8084, hsa-miR-6753-3p,
hsa-miR-6769b-5p, hsa-miR-4781-3p, hsa-miR-128-2-5p, hsa-miR-519a-3p, hsa-miR-30a-5p, hsa-miR-3942-3p, hsa-miR-33b-5p, hsa-miR-378c, hsa-miR-510-5p, hsa-miR-1193, hsa-miR-205-3p, hsa-miR-7975, hsa-miR-4633-3p, hsa-miR-4434, hsa-miR-452-5p, hsa-miR-548as-3p, hsa-miR-6777-3p, hsa-miR-4315, hsa-miR-218-5p, hsa-miR-6090, hsa-miR-943, hsa-miR-6893-3p, hsa-miR-6864-3p, hsa-miR-4753-5p, hsa-miR-4656,
hsa-miR-6505-5p, hsa-miR-133a-3p, hsa-miR-330-3p, hsa-miR-4687-3p, hsa-miR-526b-5p, hsa-miR-194-3p, hsa-miR-520a-3p, hsa-miR-8078, hsa-miR-6806-5p, hsa-miR-5007-3p, hsa-miR-548j-5p, hsa-miR-7107-5p, hsa-miR-6783-3p, hsa-miR-128-3p, hsa-miR-3916, hsa-miR-96-5p, hsa-miR-219a-2-3p, hsa-miR-4269, hsa-miR-6847-3p, hsa-miR-1293, hsa-miR-3153, hsa-miR-5681b, hsa-miR-4742-5p, hsa-miR-24-3p, hsa-miR-1251-5p,
hsa-miR-6872-3p, hsa-miR-3199, hsa-miR-512-3p, hsa-miR-6787-5p, hsa-miR-544b, hsa-miR-6866-5p, hsa-miR-7109-5p, hsa-miR-196a-5p, hsa-miR-4306, hsa-miR-6812-5p, hsa-miR-185-5p, hsa-miR-548m, hsa-miR-6752-3p, hsa-miR-1295b-3p, hsa-miR-6810-5p, hsa-miR-6766-3p, hsa-miR-202-5p, hsa-miR-6500-3p, hsa-miR-4300, hsa-miR-27a-3p, hsa-miR-642a-5p, hsa-miR-3171, hsa-miR-6794-5p, hsa-miR-484, hsa-miR-4730
